Organism: Homo sapiens
Source: miEAA, NPInter mature

microRNAs (7):
hsa-miR-372-3p, hsa-miR-7-2-3p, hsa-miR-302d-3p, hsa-miR-302a-3p, hsa-miR-93-3p, hsa-miR-302b-3p, hsa-miR-744-3p

microRNA set: TMEM14C
